GO term: negative regulation of sodium ion transmembrane transport
Species: Canis lupus familiaris
Database: Gene Ontology annotations
Description: Any process that stops, prevents or reduces the frequency, rate or extent of sodium ion transmembrane transport.
Identifier: GO:1902306
Synonyms: down regulation of sodium ion membrane transport; down regulation of sodium ion transmembrane transport; down-regulation of sodium ion membrane transport; down-regulation of sodium ion transmembrane transport; downregulation of sodium ion membrane transport; downregulation of sodium ion transmembrane transport
Parent terms: is a negative regulation of sodium ion transport; is a regulation of sodium ion transmembrane transport; is a negative regulation of cation transmembrane transport
Regulates: negatively regulates sodium ion transmembrane transport
Child terms with annotated genes: negative regulation of sodium ion import across plasma membrane (1)
Aspect: biological process
Evidence codes: IEA electronic annotation

Genes annotated directly: involved in, IEA (4):
COMMD1, NEDD4L, OSR1, STK39
